malignant essential hypertension
Homo sapiens, Harmonizome dataset DISEASES Text-mining Gene-Disease Association Evidence Scores

Set type: disease
Association: gene-disease associations from automated text-mining of biomedical literature
Measurement: association by text-mining

Genes (9):
IGLL5, HBD, HBB, HLA-DRB1, REN, HLA-A, KNG1, ACE, KLKB1
